# regulation of protein kinase C signaling

Organism: Homo sapiens
Source: miEAA, miRPathDB GO Biological process mature

microRNAs (3):
hsa-miR-145-5p, hsa-miR-6083, hsa-miR-21-5p
